Organism: Xenopus laevis
Source: Gene Ontology annotations
Aspect: biological process
Evidence codes: IPI physical interaction

Genes annotated directly (1):
- sox17a.L (SRY-box 17 alpha L homeolog): involved in, IPI (has input ctnnb1.L) PMID:32894225

GO term: endodermal cell fate specification
The cell fate determination process that results in a cell becoming capable of differentiating autonomously into an endoderm cell in an environment that is neutral with respect to the developmental pathway; upon specification, the cell fate can be reversed.
Identifier: GO:0001714
Synonyms: endoderm cell fate specification
Parent terms: is a cell fate specification; part of endodermal cell fate commitment
